Curated Gene Ontology annotations of one organism
Evidence codes: ISS sequence or structural similarity

symbiont-mediated suppression of host toll-like receptor signaling pathway (biological process, GO:0039722)
- Q80S27 (Structural polyprotein): involved in, ISS

host cell Golgi apparatus (cellular component, GO:0044177)
- Q80S27: located in, ISS

host cell cytoplasm (cellular component, GO:0030430)
- Q80S27: located in, ISS

host cell cytoplasmic vesicle membrane (cellular component, GO:0044162)
- P03318 (Polyprotein nsP1234): located in, ISS

host cell endoplasmic reticulum (cellular component, GO:0044165)
- Q80S27: located in, ISS

host cell nucleus (cellular component, GO:0042025)
- Q80S27: located in, ISS

host cell plasma membrane (cellular component, GO:0020002)
- Q80S27: located in, ISS

virion membrane (cellular component, GO:0055036)
- Q80S27: located in, ISS

poly(A) RNA polymerase activity (molecular function, GO:1990817)
- P03318: enables, ISS

Organism: Middelburg virus
